Set: RAD54L
Species: Homo sapiens
Database: Harmonizome dataset MSigDB Cancer Gene Co-expression Modules
Description: RAD54-like (S. cerevisiae). The protein encoded by this gene belongs to the DEAD-like helicase superfamily, and shares similarity with Saccharomyces cerevisiae Rad54, a protein known to be involved in the homologous recombination and repair of DNA. This protein has been shown to play a role in homologous recombination related repair of DNA double-strand breaks. The binding of this protein to double-strand DNA induces a DNA topological change, which is thought to facilitate homologous DNA paring, and stimulate DNA recombination. Alternative splicing results in multiple transcript variants encoding the same protein.[provided by RefSeq, Dec 2008] (NCBI Entrez Gene Database, 8438)
Link: http://www.broadinstitute.org/gsea/msigdb/cards/MORF_RAD54L
Set type: co-expressed gene
Association: gene-gene associations by co-expression of genes across collections of microarray samples
Measurement: gene expression by microarray or RNA-seq

Genes (105):
ABCF1, ACTL6A, AFG3L2, ALG3, ARID3A, ARIH2, BAZ1B, BMS1, BUB1B, CAD, CCT4, CDC7, CDK11A, CEBPZ, CHAF1A, CS, DDX18, DDX39A, DDX46, DFFA, DNAJC11, DNMT1, EIF2S2, EIF3I, EPRS1,
ESD, GARS1, GLMN, GNL2, GOT2, GTF2A2, HADH, HDAC2, HNRNPA2B1, HNRNPL, IARS1, IDH3A, IFRD2, IMMT, KHSRP, KIF20B, LANCL1, LRPPRC, LSM2, MARS1, MCFD2, MCM2, MLEC, MMS19, MTREX,
MZF1, NAE1, NAGA, NSD2, NUDC, NUP188, NUP62, PABPC4, PABPN1, PDXDC2P-NPIPB14P, PGM1, PKMYT1, PLPBP, POLR2A, POM121, PREP, PRKDC, PRPF8, PWP2, RAD54L, RFC1, RFC4, RPA2, RRM1, RUVBL2,
SAFB, SCARB1, SEC63, SFSWAP, SGTA, SRPK1, SRRM1, SSB, SSBP1, SSRP1, TARS1, TCOF1, TFDP1, THOC2, THOP1, TM9SF2, TNPO3, TREX2, TRIP13, TRRAP, TXLNA, USP14, VARS1, VDAC3, XPO6,
XPO7, YARS1, ZBTB35, ZPR1, ZWINT
